Organism: Homo sapiens
Source: miEAA, miRWalk GO mature

microRNAs (32):
hsa-let-7b-5p, hsa-miR-1-3p, hsa-miR-10a-5p, hsa-miR-1226-3p, hsa-miR-148a-3p, hsa-miR-16-5p, hsa-miR-17-5p, hsa-miR-183-5p, hsa-miR-185-5p, hsa-miR-186-5p, hsa-miR-197-3p, hsa-miR-204-5p, hsa-miR-222-3p, hsa-miR-24-3p, hsa-miR-25-3p, hsa-miR-26b-5p, hsa-miR-296-3p, hsa-miR-30c-5p, hsa-miR-30e-5p, hsa-miR-320a-3p, hsa-miR-324-3p, hsa-miR-375-3p, hsa-miR-378a-3p, hsa-miR-3943, hsa-miR-421,
hsa-miR-425-5p, hsa-miR-484, hsa-miR-501-5p, hsa-miR-615-3p, hsa-miR-760, hsa-miR-942-5p, hsa-miR-99a-5p

microRNA set: GO0045040 protein import into mitochondrial outer membrane
